Organism: Homo sapiens
Source: Rat Genome Database disease ontology annotations
Evidence codes: IAGP association of genotype and phenotype; ISS sequence or structural similarity

Genes annotated directly (2):
- ALPK3 (alpha kinase 3): IAGP from ClinVar
- CSRP3 (cysteine and glycine rich protein 3): IAGP from ClinVar; IAGP from OMIM; IAGP from ClinVar PMID:12642359; 11 more

Disease: hypertrophic cardiomyopathy 12
A familial hypertrophic cardiomyopathy that has material basis in heterozygous mutation in the CSRP3 gene on chromosome 11p15.
Identifier: DOID:0110318
Synonyms: cardiomyopathy familial hypertrophic 12; CMH12
Parent terms: is a familial hypertrophic cardiomyopathy
